Organism: Mus musculus
Source: MSigDB 2026.2.Mm, GO biological process

Members (36):
- Il17b (interleukin 17B)
- Il33 (interleukin 33)
- Ptpn6 (protein tyrosine phosphatase, non-receptor type 6)
- Clec7a (C-type lectin domain family 7, member a)
- Xbp1 (X-box binding protein 1)
- Myd88 (myeloid differentiation primary response gene 88)
- Il17re (interleukin 17 receptor E)
- Mir324 (microRNA 324)
- Il17d (interleukin 17D)
- Il17rc (interleukin 17 receptor C)
- Tnf (tumor necrosis factor)
- Il17c (interleukin 17C)
- Card9 (caspase recruitment domain family, member 9)
- Il17ra (interleukin 17 receptor A)
- Tlr4 (toll-like receptor 4)
- Ankrd42 (ankyrin repeat domain 42)
- Extl3 (exostosin-like glycosyltransferase 3)
- Il6 (interleukin 6)
- Hif1a (hypoxia inducible factor 1, alpha subunit)
- Tlr3 (toll-like receptor 3)
- Il17f (interleukin 17F)
- Gpsm3 (G-protein signalling modulator 3 (AGS3-like, C. elegans))
- Reg3a (regenerating islet-derived 3 alpha)
- Il17a (interleukin 17A)
- Il17rb (interleukin 17 receptor B)
- Tarm1 (T cell-interacting, activating receptor on myeloid cells 1)
- Cd6 (CD6 antigen)
- Tlr6 (toll-like receptor 6)
- Ticam1 (TIR domain containing adaptor molecule 1)
- Kpna6 (karyopherin subunit alpha 6)
- Nod2 (nucleotide-binding oligomerization domain containing 2)
- Appl1 (adaptor protein, phosphotyrosine interaction, PH domain and leucine zipper containing 1)
- Gbp5 (guanylate binding protein 5)
- Stat3 (signal transducer and activator of transcription 3)
- Pla2g3 (phospholipase A2, group III)
- Mapk9 (mitogen-activated protein kinase 9)

Gene set: GOBP_POSITIVE_REGULATION_OF_CYTOKINE_PRODUCTION_INVOLVED_IN_INFLAMMATORY_RESPONSE
positive regulation of cytokine production involved in inflammatory response
Exact source: GO:1900017
